# Barrett Esophagus

Organism: Homo sapiens
Source: Enrichr library GeDiPNet 2023
Set type: genes associated with a disease
Resource: http://gedipnet.bicnirrh.res.in/

Genes (34):
- AGO3 (argonaute RISC catalytic component 3)
- ALDH1A2 (aldehyde dehydrogenase 1 family member A2)
- APOB (apolipoprotein B)
- ASCC1 (activating signal cointegrator 1 complex subunit 1)
- BARX1 (BARX homeobox 1)
- CDH13 (cadherin 13)
- CEP72 (centrosomal protein 72)
- CFTR (CF transmembrane conductance regulator)
- CRTC1 (CREB regulated transcription coactivator 1)
- CTHRC1 (collagen triple helix repeat containing 1)
- CXCL8 (C-X-C motif chemokine ligand 8)
- CYP26A1 (cytochrome P450 family 26 subfamily A member 1)
- FH (fumarate hydratase)
- GAST (gastrin)
- GDF7 (growth differentiation factor 7)
- HGF (hepatocyte growth factor)
- IKBIP (IKBKB interacting protein)
- MCL1 (MCL1 apoptosis regulator, BCL2 family member)
- MSR1 (macrophage scavenger receptor 1)
- MSRA (methionine sulfoxide reductase A)
- NR1I2 (nuclear receptor subfamily 1 group I member 2)
- OR12D3 (olfactory receptor family 12 subfamily D member 3)
- OR5V1 (olfactory receptor family 5 subfamily V member 1)
- PPARG (peroxisome proliferator activated receptor gamma)
- PTGS2 (prostaglandin-endoperoxide synthase 2)
- RAD21 (RAD21 cohesin complex component)
- RELA (RELA proto-oncogene, NF-kB subunit)
- RPRM (reprimo, TP53 dependent G2 arrest mediator homolog)
- SLC12A6 (solute carrier family 12 member 6)
- SLC9A1 (solute carrier family 9 member A1)
- SST (somatostatin)
- TMOD1 (tropomodulin 1)
- TPPP (tubulin polymerization promoting protein)
- VPS35L (VPS35 endosomal protein sorting factor like)
